Organism: Mus musculus
Source: Enrichr library ENCODE TF ChIP-seq 2015 (part 2 of 2)
Set type: target genes near binding peaks of a transcription factor in ChIP experiments
Resource: http://genome.ucsc.edu/ENCODE/downloads.html

Genes, continued:
Map3k11, Map3k15, Map3k20, Map3k5, Map3k6, Map4, Map4k2, Map4k5, Map7, Mapk14, Mapk1ip1, Mapk1ip1l, Mapk3, Mapk8ip3, Mapk9, Mapkapk3, Mapkapk5, Mapkbp1, Mapt, Marchf3, Marchf5, Marchf7, Marcksl1, Marf1, Mark4,
Mars1, Mars2, Mas1, Mast1, Matcap1, Matcap2, Matr3, Mbd1, Pcm1, Mbd4, Mblac1, Mbnl3, Lpcat4, Mboat7, Mc1r, Mc3r, Mc5r, Mcm3ap, Mcm5, Mcm7, Mcph1, Mdc1, Mdh1, Mdm2, Mdp1, Me2,
Meaf6, Meak7, Med11, Med13, Med14, Med18, Med20, Med23, Med27, Med4, Mef2a, Mef2d, Megf10, Megf8, Meis1, Meis3, Meltf, Memo1, Men1, Mep1b, Mesp1, Mettl17, Mettl2, Mettl21a, Mettl25,
Mettl25b, Mettl26, Mettl27, Mettl5, Mex3b, Mfsd8, Mgarp, Mgat4b, Mgat5, Mgat5b, Mgst3, Mical2, Mical3, Micos13, Midn, Mien1, Mif4gd, Miip, Mims2, Mindy1, Mink1, Minpp1, Mios, Mipep, Mipol1,
Mir101a, Mir124a-3, Mir129-1, Mir130a, Mir141, Mir145a, Mir148b, Mir149, Mir187, Mir1892, Mir1893, Mir1897, Mir1934, Mir1955, MIR1965, Mir2137, Mir2861, Mir3065, Mir3066, Mir3075, Mir3086, Mir338, Mir344, Mir3960, Mir449a,
Mir449b, Mir449c, Mir466i, Mir484, Mir5046, Mir5122, Mir5132, Mir5133, Mir686, Mir688, Mir697, Mir718, Mir759, Mir762, Mir92b, Miso1, Mkrn2, Mlf2, Mllt1, Mlst8, Mlxipl, Mmaa, Mmachc, Mmgt2, Mmp14,
Mmp17, Mnd1, Mob3b, Mocs1, Mogs, Mok, Morc4, Morf4l2, Morn3, Mpc1, Mpc2, Mpdu1, Mphosph6, Mpnd, Mpv17, Mrgpre, Mrm1, Mrm2, Mrpl11, Mrpl12, Mrpl17, Mrpl23, Mrpl30, Mrpl33, Mrpl34,
Mrpl38, Mrpl39, Mrps12, Mrps14, Mrps16, Mrps18b, Mrps2, Mrps23, Mrps25, Mrps26, Mrps33, Ms4a19, Msantd1, Msh3, Msl3, Msrb2, Mtdh, Mterf1a, Mterf2, Mtf1, Mtfp1, Mthfd1l, Mthfs, Mtif2, Mtmr10,
Mtmr3, Mtmr4, Mtmr6, Mtnr1a, Mtres1, Mtrf1l, Mttp, Muc1, Mus81, Mvd, Mx2, Mxd3, Mycl, Myh11, Myl12a, Myl6, Mylip, Mynn, Myo19, Myo1d, Myo1h, Myo7a, Myo9b, Myof, Myog,
Myrf, N4bp2, N4bp2l2, Naa16, Naa20, Naa60, Naaa, Nabp1, Nabp2, Nae1, Naga, Napa, Naprt, Narf, Nat8f1, Nat8f4, Nat9, Nbn, Ncapg, Ncbp3, Nceh1, Nck1, Nckap1, Nckap1l, Nckipsd,
Ncoa1, Ndrg3, Ndst1, Ndufa12, Ndufa3, Ndufa6, Ndufab1, Ndufaf3, Ndufaf4, Ndufaf6, Ndufb10, Ndufb7, Ndufc1, Ndufs2, Ndufs4, Ndufv1, Ndufv2, Ndufv3, Necap1, Necap2, Nectin1, Nectin2, Nedd4l, Nek3, Nek4,
Nek5, Nelfa, Nemp1, Nemp2, Nes, Neu1, Neu3, Neurl2, Neurog2, Nfe2l2, Nfkb2, Nfkbia, Nfkbil1, Nfs1, Nfx1, Ngdn, Nhej1, Nhlrc1, Nhlrc2, Nif3l1, Nifk, Nipal3, Nipbl, Nipsnap2, Nit2,
Nkiras2, Nkpd1, Nle1, Nlrc4, Nlrc5, Nlrx1, Nme1, Nme3, Nme6, Nmrk2, Nob1, Noc3l, Nog, Nol11, Nol12, Myc, Nol7, Nol9, Nomo1, Nop10, Nop14, Nosip, Nova1, Npc1, Npdc1,
Npepl1, Npff, Nphp3, Npr1, Nqo2, Nr1h3, Nr1i2, Nr2c1, Nr2f1os, Nr3c1, Nr6a1, Nrarp, Nrip1, Nrn1l, Nrtn, Nrxn1, Nrxn2, Nsfl1c, Nsg2, Nsl1, Nsmce1, Nsmce4a, Nsun3, Nsun4, Nt5c,
Nt5c1a, Nt5m, Ntng2, Ntrk1, Nub1, Nucb1, Nudt1, Nudt17, Nudt2, Nudt5, Nudt8, Nuf2, Nup133, Nup155, Nup210, Nup85, Nus1, Nvl, Nxn, Nxpe4, Ocm, Ocrl, Ocstamp, Odad3, Ogfod2,
Ogfr, Oip5os1, Olfm2, Olfml2a, Olfml3, Oma1, Opn3, Or2ad1, Or2c1, Or2y3, Or2z2, Or51q1, Or52a24, Or55b10, Or5a3, Or5al1, Or5al7, Or5h18, Orai1, ORF61, Osbpl7, Osgin1, Otos, Otud3, Ovca2,
Oxct1, Oxnad1, Oxt, P2rx1, P2ry6, P4ha1, Pabir1, Pabpc4, Pacrg, Padi2, Pafah1b3, Pafah2, Pagr1a, Paip1, Paip2, Palm, Pals2, Paqr8, Park7, Parl, Parm1, Parp3, Parp6, Paxbp1, Pbxip1,
Pcbd2, Pcbp2, Pcdha2, Pcdha3, Pcdha4, Pcdha4b, Pcdha8, Pcdha9, Pcdhb10, Pcdhb11, Pcdhb12, Pcdhb14, Pcdhb15, Pcdhb16, Pcdhb17, Pcdhb18, Pcdhb19, Pcdhb2, Pcdhb20, Pcdhb21, Pcdhb22, Pcdhb3, Pcdhb4, Pcdhb5, Pcdhb6,
Pcdhb7, Pcdhb9, Pcdhga1, Pcdhga10, Pcdhga11, Pcdhga12, Pcdhga3, Pcdhga4, Pcdhga6, Pcdhga8, Pcdhgb2, Pcdhgb4, Pcdhgb5, Pcdhgb6, Pcdhgb7, Pcdhgb8, Pced1a, Pcgf1, Pcid2, Pcna, Pcnt, Pcnx1, Pcnx2, Pcnx3, Pcp4,
Pcsk7, Pcyt1a, Pdcd2, Pdcd2l, Pde4a, Pdgfd, Pdgfra, Pdhb, Pdk2, Pdlim7, Pdrg1, Pds5a, Pds5b, Pdxdc1, Pdzd2, Pdzd9, Peak1, Pear1, Peg12, Peg13, Pepf, Per2, Pex10, Pex11b, Pex39,
Pex5, Pex7, Pfas, Pfdn5, Pfkl, Pfn4, Pgam5, Pgap2, Pgbd1, Pgcka1, Pgghg, Phactr3, Phf23, Phf8, Phlda1, Phldb1, Phlpp1, Phlpp2, Phospho2, Phpt1, Phrf1, Phtf1, Phtf1os, Phtf2, Phykpl,
Pi16, Pidd1, Piezo1, Pigc, Pigk, Pigo, Pigv, Pigw, Pigyl, Pigz, Pih1d1, Pik3ap1, Pik3c2b, Pik3ip1, Pik3r5, Pink1, Pip5k1b, Pip5k1c, Pip5kl1, Pir, Pisd-ps1, Pisd-ps2, Pisd-ps3, Pitpnm1, Pkig,
Pklr, Pkm, Pkn2, Pla2g15, Pla2g1b, Plaat3, Plac8l1, Plagl2, Platr4, Plcb3, Plcl2, Pld2, Plec, Plek2, Plekha2, Plekhb1, Plekhg2, Plekhg4, Plekhg5, Plekho2, Plin3, Plpp2, Plpp5, Plxna1, Plxna2,
Plxnc1, Pml, Pmm1, Pmpcb, Pnisr, Pnkd, Pnrc1, Poc1a, Pofut1, Pofut2, Pold1, Polm, Polq, Polr1b, Polr1c, Polr1f, Polr2c, Rbp7, Polr2h, Polr2j, Polr3a, Polr3c, Polr3e, Polr3gl, Polrmt,
Pomk, Pop5, Pop7, Pot1b, Pou2f1, Pou2f2, Pou5f2, Ppa2, Ppan, Ppard, Ppdpf, Ppef2, Ppfia4, Ppid, Ppif, Ppifos, Ppip5k2, Ppm1f, Ppm1g, Ppm1j, Ppm1k, Ppme1, Ppp1ca, Ppp1r14a, Ppp1r21,
Ppp1r36, Ppp1r36dn, Ppp1r8, Ppp1r9b, Ppp2cb, Ppp2r2a, Ppp2r2d, Ppp2r5b, Ppp6r2, Pprc1, Ppt2, Pradc1, Prag1, Prcp, Prdm1, Prdx1, Prelid1, Prep, Prex1, Prkaa1, Prkab1, Prkag1, Prkag2os1, Prkcsh, Prkn,
Prlhr, Prmt2, Prmt2ip, Prmt3, Prmt9, Prnd, Prodh2, Prpf18, Prpf40b, Prps1l3, Prr13, Prrc2c, Prss27, Prss32, Prss41, Prss57, Cap1, Prune1, Prxl2c, Psg16, Psg19, Psip1, Psma1, Psmb3, Psmb5,
Psmb6, Psmc3, Psmc3ip, Psmc4, Psmc5, Psmd1, Psmd11, Psmd3, Psmd6, Psmg1, Pstk, Tep1, Ptger3, Ptges2, Ptges3l, Ptgr2, Pth2r, Ptk2b, Ptma, Ptms, Ptp4a2, Ptpn18, Ptpn2, Ptpn7, Ptpn9,
Ptpre, Ptpru, Ptprv, Pts, Pus7l, Pwwp3a, Pwwp3b, Pxn, Pxylp1, Tns1, Pycr1, Qdpr, Qki, R3hcc1, R3hcc1l, Rab10os, Rab12, Rab13, Rab24, Rab27a, Rab29, Rab2b, Rab32, Rab33b, Rab3ip,
Rab4b, Rab5if, Rabac1, Rabggta, Rabif, Rac3, Rad51d, Radil, Rae1, Rai1, Ralgapa1, Ralgapb, Ralgds, Ralgps2, Ramac, Ramacl, Ramp1, Rapgef1, Rapgef3, Rars1, Rasal1, Rasd1, Rasgef1c, Rasgrp2, Rasl11a,
Rasl11b, Rb1cc1, Rbis, Rbm15b, Rbm17, Rbm22, Rbm25, Rbm28, Rbm34, Rbm39, Rbm45, Rbm46, Rbm46os, Rbm48, Rbm4b, Rbpjl, Rc3h1, Rcbtb1, Rcc1, Rcc2, Rchy1, Rdh10, Rdh11, Rdh14, Rdx,
Redrum, Relt, Renbp, Reps1, Retreg2, Retreg3, Rev1, Rex1bd, Rexo1, Rfc2, Rfc3, Rffl, Rflnb, Rfpl4b, Rftn1, Rfwd3, Rgcc, Rgl2, Rgs14, Rgs20, Rgs9, Rhbdd2, Rhbdf2, Rhebl1, Rhof,
Rhoq, Rhot1, Rhot2, Rhou, Rhox11, Rhpn2, Ribc1, Rint1, Ripor1, Ripor3, Rmdn1, Rmdn3, Rmi1, Rmp24, Rnasel, Rnd1, Rnd2, Rnf103, Rnf115, Rnf125, Rnf135, Rnf139, Rnf14, Rnf141, Rnf169,
Rnf170, Rnf183, Rnf207, Rnf214, Rnf215, Rnf216, Rnf34, Rnf43, Rnf8, Rnft1, Rnpepl1, Rnu11, Ro60, Romo1, Rpap1, Rpgrip1l, Rph3al, Rpia, Rpl10, Rpl10a, Rpl11, Rpl13a, Rpl18a, Rpl23, Rpl23a,
Rpl26, Rpl27, Rpl32, Rpl36, Rpl36a, Rpl37, Rpl38, Rpl5, Rpl7l1, Rplp0, Rpn1, Rpp14, Rpp21, Rpp25l, Rpp30, Rprd1a, Rprm, Rps14, Rps15, Rps17, Rps19-ps3, Rps20, Rps26, Rps3a1, Rps5,
Rps6ka5, Rps6kc1, Rpusd2, Rraga, Rrh, Rrp1, Rrp36, Rrp9, Rrs1, Rsad1, Rsf1, Rsph6a, Rtca, Rtel1, Rtl9, Rtn2, Rtn4, Rtn4r, Rtn4rl1, Rubcnl, Rufy2, Rufy4, Rundc1, Rusc2, Ruvbl2,
Rwdd2a, Rwdd3, Rxfp3, S100a6, Saa3, Saal1, Sack1d, Sack1h, Samd1, Samd4b, Samd8, Samd9l, Sar1b, Sars2, Sass6, Sat1, Sbds, Sbf1, Sbno1, Scaf11, Scaf8, Scai, Scand1, Scap, Scaper,
Scara5, Scarb2, Scd2, Scg2, Scgb1c1, Scgb3a1, Sclt1, Scmh1, Scn3a, Scnm1, Scnn1g, Sco2, Scpep1, Scrn2, Sct, Sdad1, Sdc1, Sdf2l1, Sdhaf3, Sec24b, Sec24c, Sec31b, Secisbp2, Sectm1b, Selenoi,
Selenom, Sell, Sema3c, Sema5b, Sema6c, Senp3, Senp5, Serf2, Serinc3, Serpinb1a, Serpinb9, Sesn3, Setd2, Setd3, Setmar, Sf3a3, Sf3b2, Sfn, Sfr1, Sfxn2, Sfxn3, Sfxn5, Sgf29, Sgpl1, Sh2b1,
Sh3bgrl, Sh3bp5, Sh3gl1, Sh3glb1, Sh3glb2, Sh3kbp1, Sh3rf1, Shcbp1, Shoc2, Shprh, Shq1, Shroom1, Siglec15, Sik1, Sik2, Sik3, Sirt4, Sirt7, Ska1, Skic8, Slain2, Slc12a2, Slc12a9, Slc16a11, Slc16a3,
Slc1a4, Slc22a23, Slc22a4, Slc22a5, Slc25a1, Slc25a10, Gda, Slc25a22, Slc25a23, Slc25a31, Slc25a35, Slc25a37, Slc25a38, Slc25a45, Slc26a6, Slc29a3, Slc2a1, Slc2a4, Slc30a1, Slc30a5, Slc33a2, Slc35b1, Slc35b2, Slc35c1, Slc35e4,
Slc36a1, Slc37a1, Slc37a2, Slc38a12, Slc38a2, Slc39a13, Slc39a8, Slc39a9, Slc41a3, Slc43a2, Slc44a2, Slc44a4, Slc46a3, Slc48a1, Slc4a8, Slc50a1, Slc52a2, Slc52a3, Slc5a8, Slc60a2-ps2, Slc6a4, Slc6a8, Slc75a1, Slc7a7, Slc9a1,
Slc9a4, Slco2b1, Slfn10, Slfn3, Slfn5os, Slitrk6, Slx1b, Smad7, Smagp, Smap2, Smarcc2, Smarcd1, Smc3, Smg8, Smim1, Smim12, Smim13, Smim14, Smim23, Smim45, Smim5, Smim8, Smkr1-ps, Smpd4, Smpdl3b,
Smtnl2, Smyd2, Smyd3, Snai1, Snai3, Snapc2, Snapc3, Snapc5, Snapin, Snhg15, Snhg16, Snhg17, Snhg26, Snhg3, Snhg7, Snhg8, Snora17, Snora24, Snora44, Snora61, Snord110, Snord42b, Snrnp25, Snrpb2, Snrpd1,
Snrpe, Snx1, Snx11, Snx16, Snx17, Snx18, Snx19, Snx20, Snx33, Socs1, Socs2, Socs3, Sorbs3, Sorcs2, Xdh, Spaca9, Spag1, Spag7, Spart, Spata20, Spata33, Spc24, Spef2, Spg7, Spin1,
Spmip4, Spns1, Spns2, Spr, Spred1, Sprtn, Spry1, Spryd4, Spryd7, Spsb2, Sqle, Sra1, Srcin1, Srd5a3, Srf, Srp9, Srpx2, Srsf1, Srsf5, Ssbp1, Ssr3, Ssr4, St3gal1, Stag1, Stag2,
Stambp, Stat6, Stau2, Steap1, Stim1, Stip1, Stk32b, Stk4, Stk40, Stmp1, Stoml1, Stoml2, Stox1, Stpg4, STRA13, Strap, Stub1, Stum, Stx3, STXBP3A, Stxbp4, Suds3, Sufu, Sumo3, Suox,
Susd6, Swap70, Swsap1, Syce2, Sympk, Syngr1, Synj2, Synm, Sys1, Syt8, T2, Tab1, Tacc1, Tacc3, Taco1, Tada2b, Taf10, Taf11, Taf1c, Taf1d, Tafa2, Tagln, Tagln2, Tamm41, Tap2,
Tapbp, Tars3, Tas1r3, Tas2r126, Tatdn3, Tbc1d21, Tbc1d25, Tbc1d9b, Tbl1xr1, Tbx22, Tbx3os2, Tcaf2, Tcam1, Tcea2, Tcerg1, Tcf25, Tchp, Tcp11, Tctn1, Tctn3, Tdrp, Tead2, Tedc1, Tent5b, Tert,
Tesk1, Tesmin, Tex19.2, Tex22, Tex261, Tex48, Tfdp2, Tfeb, Tgfa, Tgfb1, Tgfb1i1, Tgfb3, Tgm2, Tha1, Thada, Thap11, Thap12, Thap6, Thbs3, Them6, Thra, Thtpa, Thumpd1, Thumpd2, Ticam1,
Tigd2, Timcc, Timeless, Timm10, Timm22, Timm9, Timmdc1, Tinf2, Tiparp, Tirap, Tlcd1, Tle2, Tle3, Tlk1, Tln1, Tlr1, Tlr3, Tlr6, Tm2d2, Tm7sf2, Tmbim4, Tmc6, Tmc8, Tmcc2, Tmcc3,
Tmco1, Tmed2, Tmed4, Tmed5, Tmed6, Tmem101, Tmem102, Tmem106c, Tmem107, Tmem109, Tmem11, Tmem126a, Tmem127, Tmem129, Tmem134, Tmem138, Tmem141, Tmem147, Tmem14a, Tmem151b, Tmem158, Tmem167b, Tmem170, Tmem185b, Tmem191,
Tmem201, Tmem208, Tmem217, Tmem220, Tmem221, Tmem232, Tmem242, Tmem247, Tmem260, Tmem267, Tmem270, Tmem278, Tmem44, Tmem60, Tmem62, Tmem65, Tmem82, Tmem87b, Tmem92, Tmem94, Tmem95, Tmem9b, Tmod4, Tmtc2, Tmub2,
Tmx2, Tnfaip3, Tnfaip8l2, Tnfrsf18, Tnk2os, Tnnt3, Tnr, Tomm22, Tomm40l, Tomm5, Tomm7, Tonsl, Top1mt, Tor1aip1, Tor1b, Tor2a, Tor3a, Tox4, Tpcn2, Tpd52l2, Tpgs1, Tpgs2, Tph2, Tpi1, Tpmt,
Tpr, Tprkb, Traf4, Traf5, Traf6, Tram1, Trappc3, Trappc3l, Trappc5, Trappc6a, Trav3-3, Trex1, Trib2, Trib3, Trim14, Trim21, Trim23, Trim30a, Trim34a, Trim65, Trim66, Trim69, Trim80, Trip10, Trip4,
Trmo, Trmt10a, Trmu, Trp53, Trp53bp2, Trp53i11, Trp53inp2, Trpc4ap, Trpm5, Trpv2, Trrap, Tsc22d2, Tsc22d3, Tsen34, Tsen54, Tsfm, Tshr, Tspan1, Tspan18, Tspan6, Tstd3, Ttc12, Ttc19, Ttc21b, Ttc32,
Ttc33, Ttc5, Ttc7b, Ttll1, Ttll13, Ttll4, Ttll6, Ttpal, Tuba1a, Tuba3a, Tubb2a, Tubg1, Tubgcp4, Tufm, Twf1, Twsg1, Txnip, Txnrd2, Tyk2, Tyro3, Tysnd1, Tyw3, U05342, Uap1, Uba7,
Ube2e3, Ube2f, Ube2i, Ube2l3, Ube2l6, Ube2o, Ube2q1, Ube2z, Ube3a, Ube3d, Ubl3, Ubqln4, Ubr2, Ubr7, Ubxn6, Uchl3, Uchl5, Uck1, Uckl1, Ufc1, Uimc1, Ulk3, Unc13d, Unc45a, Upf3a,
Upk2, Upk3bl, Uqcc2, Uqcc5, Uqcrb, Uqcrc1, Uqcrc2, Uqcrh, Usb1, Ush1g, Usp2, Usp26, Usp27x, Usp42, Usp47, Usp50, Usp9x, Utp14a, Utp25, Utp3, Utp6, Uvssa, Uxt, Vamp4, Vamp5,
Vaultrc5, Vcf2, Vegfa, Vezf1, Vezt, Vkorc1, Vma22, Vmn1r20, Vmn1r27, Vmn2r29, Vmo1, Vps16, Vps18, Vps35l, Vps36, Vps37d, Vps4a, Vps8, Vrk2, Vsir, Vstm5, Vta1, Vti1a, Vwa3a, Vwa5b2,
Wbp2, Wdfy2, Wdpcp, Wdr18, Wdr33, Wdr38, Wdr41, Wdr48, Wdr5, Wdr70, Wdr81, Wdr83, Wdr89, Wee2, Wfdc10, Wfdc9, Whamm, Wif1, Wipf2, Wnt7a, Wrap53, Wrnip1, Wwox, Xist, Xpo4,
Xtbd1, Xylb, Yae1d1, Yars2, Ybey, Ydjc, Yeats4, Yipf3, Yipf6, Ylpm1, Ypel1, Ypel5, Yrdc, Ythdf2, Ywhah, Zbp1, Zbtb22, Zbtb33, Zbtb34, Zbtb39, Zbtb45, Zc3h10, Zc3h14, Zc3h15, Zc3h18,
Zc3h3, Zc3h7a, Zc3hav1, Zcwpw1, Zdhhc1, Zdhhc18, Zdhhc9, Zeb2, Zeb2os, Zfas1, Zfc3h1, Zfp1004, Zfp1005, Zfp113, Zfp169, Zfp184, Zfp207, Zfp212, Zfp213, Zfp219, Zfp229, Zfp248, Zfp251, Pex1, Zfp27,
Zfp280b, Zfp282, Zfp319, Zfp341, Zfp345, Zfp397, Zfp398, Zfp41, Zfp426, Zfp51, Zfp52, Zfp54, Zfp560, Zfp566, Zfp568, Zfp574, Zfp592, Zfp593, Zfp595, Zfp598, Zfp60, Zfp61, Zfp619, Zfp637, Zfp638,
Zfp639, Zfp64, Zfp647, Zfp652, Zfp653, Zfp663, Zfp68, Zfp696, Zfp706, Zfp709, Zfp729a, Zfp746, Zfp747, Zfp759, Zfp764, Zfp773, Zfp786, Zfp788, Zfp809, Zfp846, Zfp868, Zfp882, Zfp90, Zfp91, Zfp948,
Zfp949, Zfp952, Zfp954, Zfp983, Zfr, Zfta, Zfyve19, Zfyve26, Zhx1, Zmiz1, Zmym2, Znfx1, Zng1, Znhit3, Znrf1, Znrf2, Zpbp, Zpr1, Zscan18, Zscan29, Zswim7, Zyx, Zzz3

Gene set: RAD21 MEL cell line mm9
